# positive regulation of cell adhesion mediated by integrin

Organism: Canis lupus familiaris
Source: Gene Ontology annotations
Aspect: biological process
Evidence codes: IBA biological aspect of ancestor; IDA direct assay; IEA electronic annotation

Any process that activates or increases the frequency, rate, or extent of cell adhesion mediated by integrin.

Genes annotated directly (2):
- SFRP2 (secreted frizzled related protein 2): involved in, IDA PMID:14709558
- SYK (spleen associated tyrosine kinase): involved in, IBA; IEA

Genes annotated directly: involved in, IEA (6):
CCL21, FERMT1, FOXC2, LIF, RAC3, TGFB2

Further genes annotated to more specific terms (3):
- PIEZO1 (piezo type mechanosensitive ion channel component 1)
- SKAP1 (src kinase associated phosphoprotein 1)
- PODXL (podocalyxin like)

Identifier: GO:0033630
Synonyms: positive regulation of cell adhesion mediated by integrin complex
Parent terms: is a regulation of cell adhesion mediated by integrin; is a positive regulation of cell adhesion
Regulates: positively regulates cell adhesion mediated by integrin
Child terms with annotated genes: positive regulation of cell-cell adhesion mediated by integrin (3)
